Structure: cell body
Species: Drosophila melanogaster
Database: Alliance of Genome Resources curated wild-type expression
Description: The cell body of a neuron, containing the nucleus.
Identifier: FBbt:00005107
Parent terms: is a cell component; part of neuron

Genes expressed here (8):
- 14-3-3zeta (14-3-3zeta): (embryonic stage 16, immunohistochemistry) PMID:9292728; (embryonic stage 17, immunohistochemistry) PMID:9292728
- ph-d (polyhomeotic distal): (embryonic stage, immunohistochemistry) PMID:28305949
- scrib (scribble): (embryonic stage 16, immunohistochemistry) PMID:11578873; (embryonic stage 15, immunohistochemistry) PMID:11578873
- plx (pollux): (embryonic stage 15, immunohistochemistry) PMID:8654926; (embryonic stage 12, immunohistochemistry) PMID:8654926; 5 more
- ph-p (polyhomeotic proximal): (embryonic stage, immunohistochemistry) PMID:28305949
- Nrt (Neurotactin): (embryonic stage, immunohistochemistry) PMID:9491984
- Syx1A (Syntaxin 1A): (embryonic stage, immunohistochemistry) PMID:7834751
- otk (off-track): (embryonic stage 17, immunohistochemistry) PMID:1371458
